Organism: Danio rerio
Source: FishEnrichr library Phenotype GeneRIF Predicted zscore
Set type: genes predicted for the term from their co-expression with genes already linked to it

Genes (94):
ajuba, akap12b, akt2, alcamb, amotl2a, apela, arf1, aspm, bms1, ccnd1, cdc25b, cdc6, cdt1, cemip2, cers2b, chd7, ctcf, ctnna1, ctnnb2, cxadr, cyp26a1, ddx39ab, dld, dtl, dvl2,
elavl1a, ephb4b, esco2, etv4, ezh2, fbl, fgf3, fgfr1a, foxa3, frem1b, fzd7a, fzd7b, gli2b, gpc4, grhl3, gspt1l, has2, hcfc1a, hdac1, heatr1, her1, id1, igf2bp1, isl1a, ism1,
krt8, lama1, lamb1a, lfng, lft1, metap2b, mych, ncaph, nucleolin, panx1a, pard6gb, pnn, pou5f3, ptch2, rac1a, racgap1, rad21a, rarab, rbmx, ror2, ryk, sae1, sall4, sec31a, slc43a1a,
smad5, smarca4a, smarcc1a, smo, snai1a, snu13b, sox11b, ssrp1a, tbx16, tbxta, tdgf1, tnpo2a, tp53, ttk, uhrf1, wls, wnt5b, yap1, ybx1

Gene list: hindbrain tangential cell migration
